distal medullary amacrine neuron Dm17
Drosophila melanogaster, Alliance of Genome Resources curated wild-type expression

Distal medullary wide-field amacrine neuron whose cell body is located near the anterior edge of the medulla. Its primary neurite branches in the M2 layer, in the same sublayer as Dm14 and Dm19, and often shows bifurcations that cover separate medulla regions. It is a very large cell, with its arbor covering up to half of the whole M2 layer. The arbor is located in a intracolumnar position. There are 5 Dm17 neurons per hemisphere.

Identifier: FBbt:00111278
Synonyms: Dm17
Parent terms: is a distal medullary amacrine neuron; is a optic lobe wide-field columnar neuron

Genes expressed here (1):
- DIP-delta (Dpr-interacting protein delta): (adult stage, in situ reporter) PMID:30467080
